Set: t-utp complex
Species: Homo sapiens
Database: Harmonizome dataset COMPARTMENTS Text-mining Protein Localization Evidence Scores
Description: A protein complex that forms a subcomplex of the 90S preribosome and is required for the subsequent assembly of the rest of the preribosome. In S. cerevisiae, it is composed of Utp5p, Utp4p, Nan1p, Utp8p, Utp9p, Utp10 and Utp15p. (Gene Ontology, GO_0034455)
Set type: cellular component
Association: protein-cellular component associations from automated text-mining of biomedical literature
Measurement: association by text-mining

Genes (19):
- UTP4 (UTP4 small subunit processome component)
- WDR43 (WD repeat domain 43)
- UTP15 (UTP15 small subunit processome component)
- UTP20 (UTP20 small subunit processome component)
- NOL10 (nucleolar protein 10)
- RRP36 (ribosomal RNA processing 36)
- BMS1 (BMS1 ribosome biogenesis factor)
- DCAF13 (DDB1 and CUL4 associated factor 13)
- PDCD11 (programmed cell death 11)
- NAT10 (N-acetyltransferase 10)
- TBL3 (transducin beta like 3)
- WDR46 (WD repeat domain 46)
- RCL1 (RNA terminal phosphate cyclase like 1)
- UTP18 (UTP18 small subunit processome component)
- XRN2 (5'-3' exoribonuclease 2)
- POLI (DNA polymerase iota)
- UBTF (upstream binding transcription factor)
- DDX19B (DEAD-box helicase 19B)
- NUCLEOLIN (nucleolin multifunctional protein)
